Gene set: Human alphaherpesvirus 3 large tegument protein (gene: ORF22)
Species: Homo sapiens
Database: Enrichr library Virus-Host PPI P-HIPSTer 2020
Set type: human proteins that interact, or are predicted to interact, with a virus or viral protein
Resource: http://phipster.org/

Genes (79):
CSNK2A1 SFN ITGA4 YWHAH YWHAQ UBA52 SUMO1 YWHAB UBQLN1 UBC RBL2 ZFAND4 H2AC4 MSN NBR1 UBL4B RAD23A ELAVL1 ISG15 BAG6 ESR1 FAF1 YWHAE UBL7 RAD23B
YY1 SRC HSPA4 TMUB2 UHRF1 UBL4A ATM NEDD8 BAG3 RBL1 YWHAZ UBTD2 STAT3 UBTD1 SHARPIN UBD UBQLN3 YWHAG UBQLN4 CDK2 FN1 H2AC18 BRCA1 STAT1 RBCK1
TP53 EP300 HERPUD2 TERF2 SUMO3 SQSTM1 TERF1 ANKUB1 H2AC7 BIN1 APPL2 H2AC6 UBQLNL H2AC25 EZR UHRF2 SP1 APP UBQLN2 RB1 SUMO2 RPS27A SDE2 GRB2 NUB1
UBB DDI1 USP48 CBX5
